# positive regulation of neutrophil migration (GO:1902624)

Organism: Mus musculus
Source: miEAA, GO Annotations indirect mature

microRNAs (8):
mmu-miR-1195, mmu-miR-124-3p, mmu-miR-181a-5p, mmu-miR-182-3p, mmu-miR-3089-5p, mmu-miR-363-5p, mmu-miR-692, mmu-miR-758-3p
